D-glutamate oxidase activity
Caenorhabditis elegans, Gene Ontology annotations

Catalysis of the reaction: D-glutamate + H2O + O2 = 2-oxoglutarate + H2O2 + NH4+.

Identifier: GO:0047821
Parent terms: is a D-amino-acid oxidase activity
Aspect: molecular function
Evidence codes: EXP inferred from experiment; IDA direct assay; IEA electronic annotation

Genes annotated directly (3):
- ddo-2 (D-aspartate oxidase 2): enables, IDA PMID:17140416; EXP PMID:20564561; IEA
- ddo-1 (D-aspartate oxidase 1;FAD dependent oxidoreductase domain-containing protein): enables, IDA PMID:17140416; EXP PMID:20564561; EXP PMID:20603179; EXP PMID:32376478; 1 more
- ddo-3 (D-aspartate oxidase 3): enables, EXP PMID:20564561; IEA
